Organism: Homo sapiens
Source: Harmonizome dataset ESCAPE Omics Signatures of Genes and Proteins for Stem Cells
Set type: PubMedID
Association: gene-PubMedID associations by PubMedID of publication reporting gene signature
Measurement: association by data aggregation

Genes (2163):
CDK2, ASXL2, SPATA20, MED9, POLDIP3, PHAX, GNMT, RALBP1, RPP25, PCNP, RAD9A, NCAPD2, RDX, PGPEP1, RXRA, IRF2BPL, BTF3, MRPS33, TMEM245, SAMTOR, SHQ1, ALDH7A1, MSH2, JAK2, ALYREF,
TOMM7, LDLRAP1, DAZAP1, SBDS, SNAI3, STKLD1, COX17, CRHR1, ISCU, SLC12A8, ST13, NOD2, AHDC1, CDCA4, BCL2L12, RIF1, KLHL2, DCLRE1A, TTC14, PATZ1, RBPMS, CAPRIN2, TMEM120A, NDUFS1, GTPBP4,
AGPAT2, SFT2D2, GLI3, CCDC92, SAP18, ETV3, FANK1, D2HGDH, MAPK7, TEDC1, PYGO2, GM2A, GIPC1, GABPB1, NDRG2, GDPD3, PTPRJ, SELENOV, ARL2BP, STRADB, STRA8, NIPSNAP2, RACK1, PTP4A1, FOXN2,
MAD1L1, GPR155, CGGBP1, SRSF7, ECD, PLPP2, SERPINB6, PJA2, C19orf67, ICMT, BARX2, SPPL2B, PPFIA3, ATG4D, SRR, SMC2, OSR2, HSPD1, GRK4, MRPS2, PABPC1, MXD3, PRUNE1, POP7, NOTCH1,
SPATA24, TLE6, DDX54, CYP2S1, BCR, RNF7, NEURL1, TRIM15, KCNMA1, PIK3R1, LAMTOR2, RABL6, PRELID2, PARK7, ARL15, E2F5, WASHC5, ATP10D, LAMA1, RNF167, P4HTM, RYBP, RNF130, KRTCAP2, DLL4,
FYN, POLR2D, TCP11, DKKL1, TSC22D1, SLC29A3, TMEM123, SLC35G1, APAF1, SCO1, RIPPLY1, PHF5A, CNOT7, SEH1L, HDGF, TCEA3, CEP126, COL6A2, COL5A1, GNB1L, BRAT1, TRMT1L, ANP32B, RAD54L, BMPER,
PKP2, RASSF1, EPB41L1, SOS1, CYP4F3, C14orf39, CCS, ATP12A, PPM1J, HDDC3, HVCN1, ANAPC2, MPC1, HEXB, RBM22, AP3D1, MSI2, NUP62, RIC8B, RBPJ, ACO1, C9orf78, PRDX1, ATP6V1B2, DAP3,
BRPF3, KRT18, RASGRP2, FOXM1, SLC25A35, DEPDC7, TRIM26, BSPRY, TRIM71, SLC1A5, SPATA22, SMYD4, TRPM7, NEK2, PIGP, RPS15, TCF4, DBNL, MZT2A, CALCOCO1, SORT1, TCEA1, TBCD, ALG6, CHMP1B,
TSC22D4, CHMP7, REV3L, SNF8, BNIP3, MLLT11, ACP5, SIRT1, TPST2, KLF5, RANBP2, KDM2A, MCEE, RAVER2, CEP78, TMEM192, CPSF3, ENTREP3, POLR3D, SGPL1, HERPUD2, TNFRSF13C, BAG1, PKN2, MRPL15,
TPK1, OPN3, DUT, IFITM3, SLC4A3, ABCG4, THAP7, RAB8B, FNBP1L, RPS2, FBXO30, NQO2, RBBP8, GRPEL2, TLE5, LETMD1, MOV10, SH3GLB1, RPS19, BANP, CNEP1R1, LHX5, PLEKHG4, SMAP1, COG1,
CRIPTO, KHDRBS1, CDKN1C, MAN2C1, SLC16A1, ISOC1, CENPF, CFAP263, MFAP3, ITGA2, MYO9B, SLC44A3, DUSP10, PDE11A, MAP3K6, OSTM1, TIGAR, MRPL47, CLCN6, SNAP29, MXD4, TMC6, ANGEL1, AFG1L, KCTD9,
ADH5, JUNB, HCK, SMG1, ETNK2, GAMT, CCNI, NAA30, TMCO6, IL15, SLC17A5, SRD5A3, SNX10, RPS15A, CPEB2, AKAP8, SLC66A3, CIAO2B, CTNNAL1, FDFT1, BPTF, CANX, ATL3, BIRC5, TNFRSF12A,
TIPARP, TOB2, HCFC1, MVB12A, ZNG1A, MAPK9, RAB1A, CRTC1, DHRS13, GNPAT, SERINC1, SF3A1, ORAI3, PARP2, GLS, CDC42, NDUFAF4, RNF216, CCT6A, MCOLN1, POLR2I, EDRF1, RPL23, ATXN2, DNAJB1,
PA2G4, HTT, PITHD1, AP1G2, KCNS3, DCUN1D2, LMAN2, NXT1, SERPINI1, ACVR1B, CSNK2A1, PHETA1, TCEANC, CEP57L1, SLC22A5, STIP1, DLGAP4, FHDC1, NDRG1, GLIPR2, PPP1R14A, EEF1A1, APH1A, FBXO36, SPRY1,
PLOD1, ATP8B3, AGAP3, MNT, MAP2K3, E2F7, PUS7, MSI1, CDPF1, MAP3K4, PIP4K2B, SHCBP1L, LRPPRC, MICAL1, PTPRA, RNF44, SLC71A1, C5orf34, PSIP1, PPM1A, COPG2, NTAN1, COPS7B, FOXQ1, GLE1,
JUND, LRP10, SUMF2, CREBRF, FBXO44, KLRG2, POU5F1, BRD9, POLR2E, HACD1, METTL8, SHOC2, SELENOI, CCNE1, AIP, MTMR4, GTF2H1, FAM8A1, TMEM209, METTL23, CASP9, MGAT4B, RUMY1, ARL4A, FKBP4,
KLF16, STK38, PRKACA, MIER2, LGALSL, ANKRD6, CDC27, SPSB1, TAF5L, TCF3, POLR1E, RHEB, CCN3, ADRM1, ARL6, SEC13, ADSS2, ASS1, HDGFL2, CYB5B, PCBP1, SLC25A39, SUPT6H, TGIF1, GRK6,
MYB, IGSF8, ADD1, ASNS, RB1, PRKCI, SCAF11, PLSCR3, GTF2F2, GRN, HS3ST3A1, SLX4IP, ITPKC, MRPS17, TMEM141, MSMO1, RPL21, LTBP2, ASB1, TBX20, POLB, AKIRIN2, TRIM13, RC3H1, DARS1,
MKLN1, FMC1, ING1, TMSB4X, SLC8B1, LIMK1, CAVIN3, RPS25, NARF, HOXC13, FAM111A, TAMALIN, C2CD3, PTCH2, SPMAP1, SPINT1, ARHGEF17, CNBP, PPM1B, DVL2, SUN2, CDR2, RNF166, THUMPD1, MAD2L2,
STX16, AKIP1, MBOAT7, KLHL22, DOK4, NVL, TSPO, GOT2, TMEM127, TSEN34, TACC1, KATNB1, PNPLA3, NELFB, TMIE, A4GALT, ADAM17, AP1G1, SOCS3, CDC42SE1, ORAI1, SDR39U1, KDSR, PIK3CB, PWP1,
NDUFAF5, MORC1, MRPL51, ATP2A3, FOXA3, KLHL20, MFGE8, SLBP, CHST12, FOXO6, SMOX, MOBP, TMEM25, STK11IP, ACADM, ISCA1, COMMD2, PYCARD, TIPE1, CCDC83, PPP1R10, FBXO2, RASSF3, NT5DC1, MGARP,
RTF2, CPT1C, EIF4E2, ALDH6A1, RABIF, KRCC1, POU2F1, TMPO, MTRF1L, SUPT3H, CADM4, PRRC1, FASTKD4, CABIN1, MED4, GLRX5, TMEM125, DPP7, MORC3, CORO7, ACOT9, TLE4, ANKRD9, MTFR1, LGALS3,
KMT2A, NAE1, PHOSPHO1, TMEM64, AGO3, DESI1, DDX41, ING2, PRKAB2, ELMOD2, NECTIN2, PLEKHA2, FBXO48, SPRY4, TRAM1L1, SEMA6A, ACADL, ARPC4, RMC1, FXR1, SLC71A2, CLCN3, SNAPC3, SNX14, MGLL,
GID8, ANXA5, CALU, GFUS, IGSF9, FBXL14, IKBIP, POMGNT1, RPS6KA1, CIAO1, GNAO1, RDM1, FBXO21, CDK5, SLC25A23, RIOK1, NDEL1, DDX55, STRADA, LMF1, GTF3C4, SLC52A3, NEIL2, EPN1, LMTK2,
ARMC7, RNF2, NANOG, PRDM14, TSPAN15, PLEC, MSH6, KPNA1, KATNAL1, CPSF4L, ARPC5L, PINX1, CINP, EHD1, TIGD5, PPP1CC, ACTR3, CUL3, ERCC6L, LMBR1, NEK11, CIART, HEMK1, LSM12, ABI1,
TRAF6, AGFG1, GABBR1, LZIC, FSCN1, FGFR3, KDM7A, SDC4, MEF2A, PHYKPL, TENT2, RAPGEF6, LY6E, ERBB2, EEA1, TMEM167B, TDRD1, ADM, KDELR3, SYNCRIP, GIT1, GLIS1, GATD1, ACTN4, S1PR3,
TPPP, ADM2, NT5DC3, FAM168A, FASTK, RIPK1, TMEM63C, CST3, RFC1, PPARA, SYNRG, EVPL, ERLIN1, MAU2, B4GALT5, BACE2, NTNG2, CDKL1, TIMM21, MTMR14, CYB5R1, KANK2, PLEKHG2, DDIT4L, RFX3,
BAD, LRRC20, THOC1, CIPC, MTDH, MAFK, EFNB2, RFC4, MREG, TEX10, SPIRE2, HMGCL, SQLE, GFOD1, MRM3, BORCS6, AGK, CBX1, CNNM3, MRPL16, MICU1, TFRC, MCMBP, MANEAL, CLTB,
CBLC, PIM1, NXF1, MAST1, DYNC1H1, MAP4K3, ABCD1, PCNA, HAUS2, TCF19, KCNK6, C16orf54, TRIM59, PPP1CA, THBS3, GTF3C5, LIN7B, SERF1A, GEN1, CMC1, HIGD1A, MACO1, PRADC1, EIF4A1, GPR137,
MYBL2, ARHGEF18, DENND2C, NMT2, PPP1R12A, AKAP12, PTOV1, CDH3, NRAS, GLG1, MNMIP1, SEMA4B, CREB3, KIF26B, DTD1, CSK, TRADD, FBXL6, DNAI1, MEGF11, ITPRID2, MINDY1, PLEKHG3, RASL12, LYPLA2,
HSPA2, PHF1, DNER, KICS2, METTL6, TMEM94, TRIM56, SUMO2, TKT, AAGAB, RAB23, ENTPD7, TPT1, GPT2, AGPAT5, DNAJA2, EXOSC5, HEY2, KIF2A, PRPF3, COMT, SYT1, B4GALT7, CCDC28A, EIF3I,
DYRK3, GFOD2, LAMB2, ITPR3, CHP1, TMEM106C, PARD3, FLII, MTX1, TEKTIP1, AKAP19, CD109, CBLN3, ADSL, ABL2, GNPTAB, RPL8, FBXW8, CDC16, ATP13A1, AMER3, NCBP3, CSRP1, FAF2, EIF4A2,
CYP39A1, DMC1, TMEM126B, NFATC3, TRMO, HSPB1, DCLK1, PPP1R26, TMEM53, CIB1, PER2, EIF2B5, MLLT6, NAGS, IRAK3, B3GNT2, SEC61A1, RIPK3, NINJ1, PMVK, ST14, IVNS1ABP, SFRP1, RNASEH2B, ADGRG5,
HHIPL1, NKAPL, HSPE1, ADIPOR2, RNF19A, RSRC2, ATIC, IFT54, EPS15L1, MARS1, HEATR3, C3orf62, PHYH, CLDN4, SOX15, SLX1B, AEN, ITSN1, CFAP68, DYNLT4, HDLBP, CACNA1H, EPHB4, MPHOSPH6, PTMS,
SMG7, SPIN1, CSNK1G2, TPRA1, NAPB, MRPS18B, PLD2, RSBN1L, IFT140, DEAF1, MICU2, GALNS, DDX31, LTO1, MRPS7, NDUFA7, EIF4B, GAN, SPATA6, PLAG1, FAM13B, CENATAC, EIF3E, HSPA13, DHX33,
GFER, TMEM134, ACLY, NOTCH4, MGMT, IMMT, TOB1, TRIP13, FBXL18, TBC1D10C, CBX7, DAZAP2, RRN3, KRIT1, B3GNT7, CASTOR1, PSEN1, NMNAT1, OSBPL1A, KIF16B, SAR1A, CAPZA2, ACP2, RAB5A, IGF2BP3,
PDCD10, ESD, C6orf89, RPL5, NOMO1, EFHD2, KNDC1, DIS3L2, BCCIP, FBXL8, DIMT1, PWWP2B, IL17RC, LEPROTL1, SLC30A6, LRRFIP1, MYH9, LIG1, C2CD2L, NPM3, TGIF2, DGAT1, EBNA1BP2, PABPC4, SNX5,
DCAF12, MESD, TRA2B, NCAPH2, CCDC61, DNAJC1, TRAPPC5, MRPL57, ATRAID, RER1, SEC11A, INF2, SYT7, GTF2A1L, MYCBP, SLC25A27, JPH1, LRRC61, HPS5, ALDH16A1, TEP1, STARD6, PPP1R14B, VPS26C, RAB35,
PHF23, CDIN1, IRF9, SMNDC1, INTS15, SIN3B, EEFSEC, TRIM28, KDM5B, SULF2, KRABD3, HINT1, SUGP2, KCNK5, CYP1B1, SNX11, STARD3NL, LARP6, KATNBL1, LRRC42, ANKMY1, G2E3, CERS1, BMAL1, DMWD,
MFN2, LRRC1, PDZD11, ANXA11, PARD6A, TRIM35, MIF, RFX1, FBXO15, AP2M1, RCN1, C10orf88, SLC1A1, ACAA2, ETHE1, PDCD5, RASA2, LRSAM1, STXBP2, FGF3, ERI2, RNF170, VCF1, EAPP, NAXE,
CENPU, RAPGEF1, PSMD2, CHLSN, GAR1, FUBP3, CYB561A3, ALOX12, CIT, MFAP3L, RCAN1, BUD13, HOMER3, SNN, EYA3, KIF15, TIPRL, IFRD2, BBS9, CCHCR1, SERPINB5, MTA2, RHOG, ANAPC7, PPFIBP1,
STK40, AHRR, COQ9, CRYZL1, MRPL18, TERT, CDKN2AIP, HSP90AB1, PRCP, FCHO1, DSCC1, TBC1D24, MEAF6, CCNL2, TMEM150A, SNTB2, MACROD2, TBC1D15, CYP27A1, IRF6, MID1IP1, ARID3A, DRG1, SDR9C7, SERINC3,
PARP6, NABP1, FGFR4, POU2F2, DSTYK, RBM34, BMP8A, IPMK, HOOK1, SCUBE3, GPCPD1, AHI1, SETD6, SDC3, RPS11, NES, STK35, KLF3, KIF11, TMOD3, LNPEP, IFT25, TATDN2, RPTOR, STPG2,
CAMK2D, AFMID, RAP2B, APBA1, ADIPOR1, ITGB3BP, ARID1A, ESYT2, MOB1B, ICAM5, PTPN21, NUP107, LARP1B, DYNC1I2, E2F1, LPCAT1, TMEM74, CMTM6, KLHL34, PLEKHH3, CENPQ, SH2B2, ANKRD17, LRP6, GLTP,
HOOK3, KCTD21, NKAIN2, SLC9B1, ATAD3A, PPP1R15B, FBXL3, SON, WHR1, SLC12A4, PKN3, MCUR1, OPTN, TENT4A, POLR3B, SRPK1, MAZ, PPP1R16A, FARP1, FDPS, ME2, MTMR12, FAM174C, MASTL, TMEM234,
IRF3, ERBIN, MBTPS1, CFL1, CTPS1, AZI2, PCF11, SRP19, CLASRP, EIF5, LY6H, SUZ12, PRMT7, TRIM27, BRWD1, FXYD4, SPTAN1, NIBAN3, PITPNB, AFF4, MFSD2B, FNBP1, C19orf47, SLC33A2, CC2D1B,
TMEM131, DCLK2, ATL2, CYB5A, SERAC1, CNOT2, SSNA1, RPSA, COX7A1, TRRAP, REEP6, ANXA7, HLF, LNX2, NUF2, ANLN, RNMT, RPA1, PARP1, CXXC1, SPAG7, NEK7, PIP4P2, SDF4, TAPBP,
MED20, B3GNT8, SRSF5, DNAJC22, TRAPPC2L, SNUPN, STEAP1, NACC1, POR, HINT3, MSH5, DDX42, ADCY3, ARHGAP33, ECHS1, CPNE4, LNPK, GPR35, ALS2CL, SACM1L, TEX264, BHLHA15, SLC25A1, SUGP1, GOLGA2,
LARGE2, OPA3, ELP1, TTC33, ANO1, TAF10, DAPK2, KHNYN, ANXA2, MRPL1, GPRC5A, TFDP2, FAM89A, STRN, NT5C2, MED26, AP2A1, FABP3, KNTC1, ABCF3, RFNG, BORA, SPTBN1, BLVRB, TADA3,
PAQR8, RNF14, CCNF, ECH1, LMNB1, PAICS, EXOSC7, THOC6, HMGB2, MEF2D, GTF2A2, BRPF1, ETFA, CKS2, SDCCAG8, GET4, ANGPTL2, MMAA, RANGAP1, ABL1, FSD1L, ANKRD28, LHB, CERS4, ARHGAP28,
HNRNPH3, CERS5, SET, ATP10A, MRPL50, TEF, HAGH, PPL, DDIAS, PIP4P1, CBL, MTHFD1, HIPK2, PPP2CB, BAIAP2L1, NXPH4, COG8, COX19, NIT1, HEXIM1, CFAP410, TCFL5, SGO1, CSTB, HIVEP3,
CRLF3, CEP95, HADHA, STK39, PDSS2, HIPK1, RANBP17, CNIH3, PCGF3, MGME1, FBXO6, AGPAT4, SMARCC1, FADS1, ABT1, CPPED1, CAST, PACS1, HINFP, ADTRP, ACTR2, GIGYF2, HSD17B11, CNN3, CNP,
ABLIM3, TRIP12, IER2, ABI2, PPM1G, CACTIN, GOLIM4, B3GALNT2, CCDC88A, GGA3, GPS1, MRPL17, CCR9, L2HGDH, ITFG1, CBLN1, CCT3, RPS3A, FCHO2, FBXO39, SCAF4, ARHGEF2, TTC39C, COX14, TOMM40,
ROCK2, DSN1, RAB12, BCL10, MRM2, PDLIM1, TFR2, EXO5, PKM, FUS, KRAS, CMTM7, STAG1, BMP8B, SORCS2, E2F8, CTR9, PROKR2, AMIGO2, ABHD2, KLHDC3, ATAD2, PTPN6, MED21, SLC25A16,
DIABLO, TAL2, SERTAD2, HNRNPC, ARIH1, SF3B6, PELP1, GTF2A1, GABARAP, STK32A, S100PBP, SLC13A2, LGALS8, ANKRD10, FOXH1, MAPK1IP1L, CHSY1, PPIA, SPMAP2L, POFUT2, RAP2A, GINS3, LONP2, THRAP3, GSE1,
IPO13, LMX1B, ACP3, RGL2, RIOX2, BCAT2, SZRD1, FZD2, DNAJC6, PIF1, TRIM41, ABCA3, MPND, ROR2, IMPDH2, PLEKHF2, NAXD, PRAF2, DRC5, MTERF3, TDRD3, TMEM132E, HNRNPH1, ADISSP, OXCT1,
CDKL3, CA2, DDX5, SELENOH, RETSAT, DST, CITED2, FERRY3, POLR1G, TMSB10, MRNIP, MISO1, NUP160, C1QBP, C19orf25, CDKN1A, DPYSL2, ASAP3, CAB39, SCFD1, BRME1, NOTCH2, SPRYD7, GALNT1, TRA2A,
CLCN2, ESRRA, OLFM1, KLHL11, CLTC, SGTB, PDK3, CDK1, ELF1, SKAP2, MECR, OSER1, AMOTL2, DCTN4, IMPA2, AKT1S1, PPIB, RTN4R, PPP1R35, MTMR10, RPS6KA3, DNAAF5, SUSD6, IQGAP3, PRDM2,
FKBP3, RBFA, RPS6KA2, TRIM46, CTDSPL2, EIF2AK2, FAM114A1, ESYT3, SNX21, CCNL1, VPS35L, B3GAT3, SLC52A1, DHX32, NDUFB5, FOXK1, SH2B3, CCNO, GTPBP6, CLIP2, DRAM2, EFNB3, HYCC1, TAS1R1, SMPD3,
NTMT1, CBFB, STK24, MIEN1, SLC66A2, REPIN1, INSR, LMAN1, HSF5, FLVCR1, SOD1, DPY19L4, PACS2, DDI2, STN1, ID3, AP2S1, NPPB, POLG2, MON2, PDXDC1, SLC7A6OS, PDP2, RBFOX2, RMND5A,
LSM4, EEF2K, DDX11, CDK5RAP1, SENP5, LRP11, GLP1R, BTBD7, EEF1B2, TPRKB, OGDHL, POLR1D, NSUN2, SDAD1, GLRX3, DMRT1, AVPI1, TMEM179, GFRA2, CHD9, TDRP, RAB5C, SMDT1, FBXO31, POLR3G,
PPIH, PTGFR, GNPDA1, KIAA1143, ALKBH5, BSDC1, MAP1LC3B, SNRNP70, PTMA, MPHOSPH10, DDOST, THBD, MND1, ARHGAP12, ESF1, SND1, PPP1CB, ATP5F1E, CDC34, CBLL1, PXMP2, HMGCLL1, PHLDA3, SPC25, LIN52,
HPS3, HELB, IFT46, SGO2, CENPA, PIP4K2A, GRSF1, CNOT8, DRAM1, CRBN, GTF2H5, GDI1, FAM229B, KIAA1328, LGI4, TAB3, LUC7L2, HS1BP3, SMIM14, NME2, BCAP31, DSTN, LLGL1, ARSI, L1TD1,
GDA, PGM2L1, SBF1, RITA1, FZD10, TRAPPC8, SLC22A4, CRB3, EFNA3, FOXO3, RNASE4, CX3CL1, PRDM4, ADGRL1, ABTB1, NID2, MAD2L1BP, ADCY7, RPS6KA5, AKAP1, SRRM4, TTC13, CDH5, TNFAIP1, CCT4,
KLC1, SINHCAF, KCTD20, POLR2A, NR2F6, GART, POLE, LHFPL5, PIGZ, TMED3, PFDN2, DTX4, BYSL, HERC4, BMPR1A, NIP7, GTF3C6, ITGB1, TMEM219, PDRG1, FRAT2, SLC12A7, CHURC1, GATAD2A, LYAR,
PIMREG, REV1, TMEM43, MS4A13, AP5B1, R3HCC1L, KIF1B, AMDHD2, GK5, ACOT8, SNIP1, SSR1, SMIM15, RARG, AHCTF1, ATP5F1D, PRKAA1, EPS15, TSPAN17, FKBP9, BAP1, PGM1, SH2B1, ARF4, NFRKB,
CCDC68, MIDN, HIRA, CORO1C, ATP1B3, SRGAP1, KLHL21, ACTN3, PPP1R11, TMEM41B, GPD1L, SLC30A9, DORIP1, INTS12, SLC38A9, LSM3, CSNK1A1, EIF4ENIF1, PHKB, POLR3F, TRAPPC1, MTG2, TBC1D31, PCMTD1, GPSM2,
ISYNA1, IZUMO4, TTC4, FAM20B, EIF2S1, CBR3, SMYD5, EMC10, HMCES, RCBTB1, RLIM, TRIM7, SOCS2, NOVA2, CCM2, COX20, EPB41L5, CALM3, PYGL, MPC2, AHCYL1, EIF4H, BAZ1B, IGSF3, SDCBP,
TACO1, ARL8B, CAPN1, PDE4A, KLF4, NOL9, RPS5, NDUFS7, THAP3, NSA2, CCDC47, STXBP3, NFYB, PDLIM5, MDP1, TPPP3, SOX12, RO60, ACO2, PRR15, RAC1, TTC9B, NUP50, NCOA3, IDI1,
ALKBH7, SMAD2, CHMP5, OPLAH, PRDX3, STAT6, NFE2L2, GDPGP1, IGF1R, SEL1L3, NCOA5, SLC5A11, DR1, C12orf57, ATF3, TRIM3, ELMOD3, LDB1, PPIF, RBMX, MRPL12, RPL12, METRNL, ACBD3, TMEM54,
SGCB, PLEKHG5, LFNG, NEIL3, FBXO45, CA13, CD68, FCHSD2, FAR1, TBK1, LUZP1, BRDT, RRAGA, CPSF6, SLC4A11, CLK4, HIC2, SESTD1, MIF4GD, MAGI1, SPATA2L, B3GALT4, BOLA3, NIPA2, MAP4K4,
CDC42BPB, DNALI1, LRFN4, SSB, SKP2, TBL1XR1, NGFR, P2RY2, MAN1C1, CNPPD1, DBF4, SMAD3, CYP4F22, AZIN1, F2RL1, CCT7, MATCAP1, CTCF, SLC35E1, NFAT5, HAUS8, NFYC, HTATSF1, SIVA1, CC2D1A,
SNRPD3, LRRC8A, RBM38, CHCHD4, HABP4, CTNNA1, THAP12, KCNA4, PPP2R5B, RXYLT1, EZR, FOXD3, RNF11, FBXO38, LSM1, AGO2, TSPAN14, CTDP1, MRPS15, SPRYD3, HOGA1, H3C11, C6orf62, KIF3B, ARV1,
COX5A, ACADS, LPGAT1, OLA1, TOMM70, B3GNT5, LRRFIP2, ANXA8, SLC25A22, ACKR3, LEMD2, RNF149, SCCPDH, DGUOK, EARS2, ASTE1, SRRM1, MBTD1, DGKZ, INPPL1, ALG14, CALR, TMEM171, TRIM25, DCPS,
GPX4, TBC1D9B, CDK4, MYBL1, PICK1, ARVCF, FAAP100, SLC5A6, NUP133, TMEM256, CHST8, PTPRN2, CELF1, PSAP, RAMAC, ENO1, DONSON, CD164, RNF13, TTC9C, CTH, RTN4, COPS6, SARS1, UTP25,
SUN1, PIDD1, SMAP2, PNPLA8, ENTR1, TSSK6, SMOC1, CHMP2A, MYNN, MTSS1, TSPAN1, CLPB, ILRUN, DCAF17, NSMCE2, MYBBP1A, BCL7B, CPT1B, CDHR1, RADIL, APBA2, SORBS3, TMEM135, ANKRA2, IFRD1,
BAIAP2, HIPK3, ROCK1, RPS28, GPX1, FYRD1, TFCP2L1, CEBPG, MARS2, HAUS1, ABCC4, CD47, NCBP2, OTUD4, PRR19, RBPMS2, RPL41, SF3B1, TBC1D13, NUTF2, COMTD1, RAB43, NOP16, CDIP1, ETF1,
IRGQ, MZT1, ANKRD42, BCKDHA, RASGRP1, PSMD14, TMBIM6, ARL2, SPHK1, TST, GPBP1L1, SEC14L1, PMAIP1, CRY2, C8orf76, ADGRE5, ANKRD33B, RAB3D, TOR2A, OAZ2, SLC12A9, PAK1IP1, ERP29, MLF2, RPL22,
NOP2, KAT6A, KCNB1, AACS, MBD6, ARRDC1, GXYLT1, PRKAG1, NBL1, PARD6B, PDSS1, HUNK, FYTTD1, TRAPPC10, FOXD2, SLC25A42, PDE8A, MMS19, MMP17, CTNNB1, CIAO2A, BARD1, FSAF1, EOGT, RAB24,
RREB1, PPP1R7, POLR3H, ATG4B, CELSR1, CRYBA4, MRPL40, FANCG, C2CD5, ARL5B, STAT2, PLIN3, TCP1, TBC1D17, DAP, PPP2CA, NEMP2, TRIP4, ACYP1, QRICH1, MTHFR, ELMO3, BRD1, SLC25A13, SERTAD1,
ADI1, NUP188, CHST11, POMP, TCL1A, CLPTM1, GPC4, AFG2A, LRRN4CL, CRIP2, LARS2, CARM1, DMAC2L, CAMTA1, TMED6, PDIK1L, ARF1, PDCD6, RASSF5, GUCD1, SELENOO, MDH2, CAMK1D, RIC8A, NR4A1,
DDAH2, SKA2, ARL8A, PTK2B, RBM4B, TOE1, TBP, PSD4, SRSF3, KCTD19, RNF185, HNRNPU, SLC6A7, RPL37, NCAPG2, TOP3A, REEP1, HNRNPD, NEURL1B, FBXO5, ACBD4, AFG3L1P, GLT8D1, PLD3, SLC16A9,
CYFIP1, NRTN, RTEL1, ANKRD37, TMEM177, CMSS1, TMEM65, CSNK2A2, ACSS2, PRKAB1, MIS18BP1, BTBD9, RPS8, IRF1, SMARCD1, PLXNB1, RPL22L1, ACTN1, RAB42, RAN, SWT1, TPGS2, PAWR, ACAP3, ADRB2,
STX4, CALM1, TCAIM, BCL7C, HS6ST1, CKAP4, STX12, SH3GL1, P4HA2, SPATA1, CSNK1G1, NECTIN3, NUAK1, ICA1, ELP2, PRKAR1A, MORN1, CDC42SE2, PPIL1, SP4, GFM2, HOXA1, NCAPH, STX2, PSME4,
ANKS1A, ATXN2L, PRR11, CFAP20DC, CLDN3, RASSF7, SENP3, SPAG9, CRABP1, METTL16, KLF10, CHCHD7, FPGS, STYXL1, BCS1L, STARD4, GLIS2, DTL, HES2, PABPN1, HSPA12A, FAF1, PGBD5, LRRC8D, ORC6,
IRAK2, TMEM33, PCSK4, FKBP1A, SYNGR1, IFT57, PIPOX, SENP8, NUAK2, SCRIB, RIOK2, JPT1, LRRC57, MAP4K2, SLTM, PDK1, GCNT1, RELL1, IFNLR1, ERGIC3, CERS2, CNOT10, DUSP7, BAG4, PRODH,
PAFAH1B3, C8orf33, SC5D, AP5Z1, PROSER2, POLA2, POMK, BBLN, SLC39A6, RWDD1, GLOD4, GTPBP2, RGMA

Gene list: ChIP_KLF4_18555785
Study: PMID:18555785
